Organism: Homo sapiens
Source: miEAA, NPInter mature

microRNAs (28):
- hsa-miR-1229-3p
- hsa-miR-125b-2-3p
- hsa-miR-1272
- hsa-miR-1324
- hsa-miR-148a-3p
- hsa-miR-148b-3p
- hsa-miR-150-3p
- hsa-miR-182-3p
- hsa-miR-26b-3p
- hsa-miR-300
- hsa-miR-3065-3p
- hsa-miR-3143
- hsa-miR-3166
- hsa-miR-3168
- hsa-miR-34b-3p
- hsa-miR-381-3p
- hsa-miR-421
- hsa-miR-4263
- hsa-miR-4273
- hsa-miR-4277
- hsa-miR-449c-3p
- hsa-miR-495-3p
- hsa-miR-5688
- hsa-miR-575
- hsa-miR-576-3p
- hsa-miR-670-3p
- hsa-miR-7-1-3p
- hsa-miR-7-2-3p

microRNA set: SH2D2A
